Organism: Mus musculus
Source: miEAA, GO Annotations indirect mature

microRNAs (8):
- mmu-miR-124-3p
- mmu-miR-126a-3p
- mmu-miR-126a-5p
- mmu-miR-155-5p
- mmu-miR-22-3p
- mmu-miR-335-3p
- mmu-miR-451a
- mmu-miR-759

microRNA set: follicular B cell differentiation (GO:0002316)
